# retinoic acid 4-hydroxylase activity

Organism: Canis lupus familiaris
Source: Gene Ontology annotations
Aspect: molecular function
Evidence codes: IEA electronic annotation

Catalysis of the conversion of retinoic acid to 4-hydroxy-retinoic acid.

Genes annotated directly (2):
- CYP26A1 (cytochrome P450 family 26 subfamily A member 1): enables, IEA
- CYP26B1 (cytochrome P450 family 26 subfamily B member 1): enables, IEA

Identifier: GO:0008401
Parent terms: is a monooxygenase activity; is a oxidoreductase activity, acting on paired donors, with incorporation or reduction of molecular oxygen
